Fine, reticulate skin pigmentation
Homo sapiens, Human Phenotype Ontology gene annotations

Identifier: HP:0007617
Parent terms: is a Abnormal skin pigmentation

Genes with this phenotype in their diseases (1):
- TINF2 (TERF1 interacting nuclear factor 2): Revesz syndrome (OMIM:268130, 1/1); Revesz syndrome (ORPHA:3088, frequent)
